Organism: Mus musculus
Source: MSigDB 2026.2.Mm, Mammalian Phenotype Ontology

Members (13):
Arhgap31, Col4a1, Fkrp, Fli1, Foxc1, Glrb, Hic1, Hydin, Lamc1, Pomgnt1, Prf1, Psen1, Sh3pxd2b

Gene list: MP_ABNORMAL_MENINGES_MORPHOLOGY
any structural anomaly in any of the membranes covering the spinal cord and brain, including the dura mater (external), arachnoid (middle), and pia mater (internal)
Exact source: MP:0005623
